Phenotype: abnormally increased number of melanoblast
Species: Xenopus laevis
Database: Xenbase phenotype annotations
Description: The presence of an increased number of melanoblast.
Identifier: XPO:0103636
Synonyms: Extra melanoblast

Genes whose perturbation gives this phenotype (2):
- tp53.L (tumor protein p53 L homeolog): mRNA injection PMID:9368757
- tp53.S (tumor protein p53 S homeolog): mRNA injection PMID:9368757
